Organism: Caenorhabditis elegans
Source: WormBase development annotations

Genes expressed at this stage: WBPaper00040986 (85):
unc-130, rbm-26, ceh-41, cep-1, ges-1, R144.3, tbx-35, die-1, dpy-31, nhr-68, pha-4, lsy-27, ceh-43, nhr-67, madf-10, nfyb-1, nhr-2, mnm-2, ama-1, B0310.2, fkh-4, nhr-49, eor-1, T22C8.3, tbx-11,
nhr-79, nhr-25, nhr-171, hnd-1, mep-1, ceh-16, eef-1A.1, nhr-23, dsl-1, rad-54.L2, cnd-1, hlh-3, pbrm-1, ceh-21, moe-3, pgp-3, tbx-9, F16B12.6, lin-32, C25D7.10, mab-5, zip-8, hlh-16, vab-7, C50F7.5,
saeg-2, tps-2, pal-1, F21D5.9, egl-27, ceh-6, attf-4, alr-1, cdc-5L, lin-11, lin-39, mir-57, sma-9, myrf-2, tlp-1, tbx-8, sdz-38, pax-3, sup-37, lin-26, ceh-32, glp-1, hlh-26, nhr-69, swsn-7,
sdz-28, elt-1, egl-5, dhhc-10, elt-6, dpl-1, ceh-36, gadr-1, pros-1, hlh-1

Life stage: 256 min post first-cleavage Ce
The time period encompassing the 256th minute post first cleavage at 20 Centigrade with respect to Sulston's lineage tree.
Identifier: WBls:0000367
Parent terms: is a occurrent; is a C. elegans life stage occurring during gastrulation; part of gastrulating embryo Ce
